# Hyperhomocysteinemia

Organism: Homo sapiens
Source: DisGeNET, all sources
Class: Disease or Syndrome

Score 0.3 or more (13):
- CBS (cystathionine beta-synthase)
- MTHFR (methylenetetrahydrofolate reductase)
- MTRR (5-methyltetrahydrofolate-homocysteine methyltransferase reductase)
- PON1 (paraoxonase 1)
- TNF (tumor necrosis factor)
- CASP1 (caspase 1)
- APOE (apolipoprotein E)
- DES (desmin)
- F2 (coagulation factor II, thrombin)
- NPHS1 (NPHS1 adhesion molecule, nephrin)
- GNMT (glycine N-methyltransferase)
- PYCARD (PYD and CARD domain containing)
- SLC46A1 (solute carrier family 46 member 1)

Score 0.1 to 0.3 (21):
CCL2, AHCY, F8, BCHE, GRIN2A, ATP1A1, ATP1A2, ECE1, EDNRA, F10, F12, G6PD, GPX1, GRIA1, GRIN2B, ICAM1, NGF, NPPB, SOD2, F5, LOC102724560

Score below 0.1, mostly text-mined (212):
MTR, NOS3, BHMT, COX8A, LPA, SERPINE1, MMP9, NFE2L2, TLR4, SIRT1, NLRP3, CRP, ACE, GABPA, IL1B, IL6, MMP2, PKM, PROC, AGT, CAD, CASP3, CAT, CTH, CYP1A1,
DECR1, DNMT1, FOLR1, HES1, OLR1, PC, PGF, PROS1, RFC1, SLC2A1, SOD1, TCN2, TGFB1, TIMP1, TYMS, VEGFA, DDAH1, HES5, ACTB, ADH5, AGER, AGTR1, AIF1, AKT1, ALOX5,
APC, APEX1, APOA1, APOH, APP, KLK3, ATF3, ATM, BCL2, BCS1L, BNIP3, BRCA1, BTF3P11, CASR, CD19, CD34, CD36, CDK9, CDKN1A, CFTR, CCR5, CPB2, CTSV, CYP2J2, DLG4,
DMP1, DYRK1A, ELN, ERBB2, EZH2, F3, FBN1, FOXO1, FOLH1, FOLR2, GFAP, GPX7, GRN, GSTM1, GSTT1, GTF2H1, HLA-DMA, HMGB1, HMOX1, HSD11B1, HSF1, HSPA4, HSPA5, IFNG, IL17A,
IL18, JAK2, KDR, KLK1, KRT19, LDLR, MAPT, MAT1A, MBL2, MBP, MEF2C, MEFV, MMP3, MMP13, MT-CO2, MTX1, MYLK, NNMT, TNFRSF11B, PAX5, PECAM1, ABCB1, PIK3CA, PIK3CB, PIK3CD,
PIK3CG, PLP1, POLG, PPARA, PPARG, PPP2CA, PTPA, PRKCB, MAPK8, PTGS2, PTHLH, RAC1, RELA, REN, S100A4, SAA3P, CCL5, SHMT1, SLC17A1, SLC19A1, SMPD1, SPINT1, SPP1, ST14, SYN1,
SYT1, TERT, THBD, TIMP2, TNFRSF1A, TXN, UCP2, VAV2, VCAM1, XBP1, CUBN, TNFSF11, PDE5A, NRP1, HDAC3, SQSTM1, SLC33A1, KLF4, HERPUD1, NR1H3, SLCO1B1, SH2B2, KHDRBS1, PPARGC1A, RASSF1,
MMRN1, HEY2, MMD, DDAH2, NUP62, BHMT2, PRDX5, IL37, ERO1A, DUOX2, TAS2R13, DCTN4, CD320, DUOX1, NSUN2, CHDH, APOM, SLC12A9, PDXP, TRIB3, GORASP1, WNK1, FTO, MAP1LC3B, MRGPRD,
PCSK9, HCAR2, MCIDAS, MIR143, MIR145, MIR217, OCM, C20orf181, ALL2, PGR-AS1, RN7SL263P, MTCO2P12

UMLS: C0598608
